Organism: Homo sapiens
Source: Enrichr library BioPlex 2017
Set type: proteins that physically interact with the named protein or belong to its complex
Resource: http://bioplex.hms.harvard.edu/

Genes (18):
- ARHGAP39 (Rho GTPase activating protein 39)
- CGGBP1 (CGG triplet repeat binding protein 1)
- DAXX (death domain associated protein)
- MCM2 (minichromosome maintenance complex component 2)
- MCM6 (minichromosome maintenance complex component 6)
- PABIR2 (PABIR family member 2)
- PARP2 (poly(ADP-ribose) polymerase 2)
- PFDN4 (prefoldin subunit 4)
- SPIN1 (spindlin 1)
- SPINDOC (spindlin interactor and repressor of chromatin binding)
- SSRP1 (structure specific recognition protein 1)
- SUPT16H (SPT16 homolog, facilitates chromatin remodeling subunit)
- TOPORS (TOP1 binding arginine/serine rich protein, E3 ubiquitin ligase)
- UBR7 (ubiquitin protein ligase E3 component n-recognin 7)
- WDHD1 (WD repeat and HMG-box DNA binding protein 1)
- XPC (XPC complex subunit, DNA damage recognition and repair factor)
- XPNPEP1 (X-prolyl aminopeptidase 1)
- YRDC (yrdC N6-threonylcarbamoyltransferase domain containing)

Set: SPIN2B
